Organism: Homo sapiens
Source: Orphanet rare diseases and associated genes

Associated genes (2):
- SF3B1 (splicing factor 3b subunit 1): disease-causing somatic mutation(s), PMID:24507814
- TET2 (tet methylcytosine dioxygenase 2): disease-causing somatic mutation(s), PMID:19557078 PMID:19483684

Disease: Acquired idiopathic sideroblastic anemia
A rare myelodysplastic syndrome (MDS) characterized by ineffective hemopoiesis affecting one or more blood cell lineages (myeloid, erythroid or megakaryocytic) leading to peripheral blood cytopenias and an increased risk of developing leukaemia.
Identifier: ORPHA:75564
Parent terms: is a Myelodysplastic syndrome; is a Sideroblastic anemia
